Organism: Mus musculus
Source: MSigDB 2026.2.Mm, Mammalian Phenotype Ontology

Members (76):
Dpysl4 Bdnf Clip2 Clptm1 Stx1a Kif3b Btbd9 Clcn3 Rimbp2 Rbfox3 Mtnr1b Adgrb1 Dlg4 Rasgrf1 Kif17 Arhgef9 Pick1 Shank3 Esr2 Gabbr2 Grn Ksr1 Ftsj1 Shisa9 Cdh2
Rgs14 Akap5 Rims1 Map6 Elfn1 Dbn1 Kcnc1 Srcin1 Slc8a2 Usp14 Nlgn3 Chrdl1 Nr2f1 Zdhhc7 Thrb Caln1 Ehmt1 Slitrk4 Foxp2 Pip5k1c Ythdf1 Snap91 Prrt2 Trmt10a Gria2
Nsmf Alg13 Drd1 Grin2b Nrp2 Camk2b Pcp4 Cpne6 Uchl1 C3 Fmr1 Plat Nrgn Syngap1 Jade2 Tnc Syngr1 Cnr1 Vldlr Gria1 Camk2a Add2 Lrfn2 Ntrk2 Adcy1
Mbnl2

Set: MP_ABNORMAL_SYNAPTIC_PLASTICITY
anomaly in the ability of a synapse to change its strength as a result of successive activations
Exact source: MP:0004859
